glutaric acidemia type 3
Mus musculus, Rat Genome Database disease ontology annotations

A peroxisomal disease characterized by isolated accumulation of glutaric acid in the absence of other clinical phenotype that has material basis in homozygous or compound heterozygous mutation in the SUGCT gene on chromosome 7p14.1.

Identifier: DOID:0112246
Synonyms: GA3; GA III; glutaric aciduria 3; Glutaric Aciduria III; glutaric aciduria type 3; Glutaryl-CoA Oxidase Deficiency
Parent terms: is a autosomal recessive disease; is a Glutaric Aciduria; is a peroxisomal disease
Evidence codes: IAGP association of genotype and phenotype; ISO sequence orthology

Genes annotated directly (2):
- Etfa (electron transferring flavoprotein, alpha polypeptide): ISO from ClinVar PMID:31690835
- Sugct (succinyl-CoA glutarate-CoA transferase): IAGP from MouseDO; ISO from CTD; ISO from OMIM; 1 more
